# porphyria cutanea tarda

Organism: Homo sapiens
Source: Alliance of Genome Resources disease annotations
Evidence codes: IAGP association of genotype and phenotype; IDA direct assay; IEA electronic annotation; IEP expression pattern

An acute porphyria characterized by painful, blistering skin lesions that develop on sun-exposed skin.

Associated genes (6):
- UROD (uroporphyrinogen decarboxylase): marker via orthology, IEA based on Urod (Rno) | implicated via orthology, IEA based on HEM12 (Sce) | marker, IEP PMID:661926 | implicated, IAGP PMID:2920211; IAGP
- CYP1A1 (cytochrome P450 family 1 subfamily A member 1): implicated, IAGP PMID:14714565
- HFE (homeostatic iron regulator): implicated, IAGP PMID:19001803; IAGP PMID:27661980
- GSTM1 (glutathione S-transferase mu 1): implicated, IAGP PMID:20957336
- CYP1A2 (cytochrome P450 family 1 subfamily A member 2): implicated, IAGP PMID:20957336
- ALAD (aminolevulinate dehydratase): implicated, IDA PMID:526041; IDA PMID:8100994

Shown not to apply (1):
- HFE : not implicated, IAGP PMID:17137171

Identifier: DOID:3132
Synonyms: PCT; UROD-RELATED DISORDER; UROPORPHYRINOGEN DECARBOXYLASE DEFICIENCY
Parent terms: is a acute porphyria; is a Hepatic Porphyrias
